Organism: Homo sapiens
Source: Probes & Drugs

Targets (9):
- AMPC: biochemical pActivity 6.2
- BLM (BLM RecQ like helicase): biochemical pActivity 8.55
- CYP3A4 (cytochrome P450 family 3 subfamily A member 4): biochemical pActivity 8.3
- HSD17B10 (hydroxysteroid 17-beta dehydrogenase 10): biochemical pActivity 4.4
- MAPT (microtubule associated protein tau): biochemical pActivity 5.5
- PARP1 (poly(ADP-ribose) polymerase 1): biochemical pActivity 4.7
- PMP22 (peripheral myelin protein 22): biochemical pActivity 4.02
- TDP1 (tyrosyl-DNA phosphodiesterase 1): biochemical pActivity 5.72
- TSHR (thyroid stimulating hormone receptor): biochemical pActivity 5.9

Compound: BENZAMIDE
